Organism: Homo sapiens
Source: Enrichr library Enrichr Submissions TF-Gene Coocurrence
Set type: genes that most often occur with a transcription factor in gene lists submitted by users
Resource: http://amp.pharm.mssm.edu/Enrichr

Genes (299):
ABCB1, ACSL1, ACTB, ACTN1, AGO2, AGRN, AHNAK, AKAP8L, ALDOA, ANKRD11, ARAP1, ARHGEF2, ARID3A, ATAD3A, ATP13A1, ATP6V0A1, AURKB, BAG3, BAZ2B, BBC3, BCAR1, BCL3, BHLHE40, CACNA1A, CAD,
CARM1, CCDC86, CCND1, CD82, CDK6, CDKN1A, CDT1, CEBPB, CELSR1, CEMIP2, CENPF, CHD6, CHEK2, CIC, CISD2, CKB, CLUH, COL18A1, COL5A1, COLEC11, CROCC, CTDSP2, CTSD, DDIT4, DDOST,
DDR2, DDX39A, DGKZ, DHRS3, DHX37, DHX8, DLC1, DNMT1, DNPEP, DOT1L, DPP9, DUS3L, DUSP1, DUSP5, EDC4, EFHD2, EGR1, EHD1, EPRS1, ERCC2, ERF, EZH2, FANCA, FASN, FBF1,
FEM1C, FLNA, FLNB, FOS, FSCN1, GADD45B, GADD45G, GCN1, GDF15, GPI, GRAMD1A, GRN, GRWD1, GSE1, GSN, GTPBP4, H2AX, HELZ2, HGS, HHAT, HMGA1, HMGCS1, HMOX1, HNRNPM, HOOK1,
HOOK2, HSPB1, HSPH1, ID3, IER2, IGF2R, ILF3, IMPDH1, INF2, INTS1, INTS3, IRS2, ITGA5, ITM2C, ITPR3, JUN, JUNB, KDM4B, KDM6B, KHSRP, KLF6, KMT2B, LAMA5, LDLR, LMNA,
LRIG1, LRP1, LTBP4, LY6E, MAP1S, MAZ, MBD6, MCM5, MELTF, MIDN, MINK1, MKNK2, MLF2, MRPS12, MRPS7, MRTFA, MT2A, MYBBP1A, MYC, MYH9, MYO10, MYO18A, MYO9B, NAPSA, NAV1,
NAV2, NBEAL2, NCLN, NCOA3, NCOR2, NDRG1, NEURL1, NFKB2, NHERF1, NIBAN2, NOL6, NOP2, NOP56, NOP58, NOTCH1, NRP1, NUP210, NUP62, ODC1, PCNX3, PDCD11, PDLIM7, PDPK1, PER1, PFAS,
PFKFB3, PHC2, PHLDA1, PIEZO1, PIGQ, PIGU, PIP5K1C, PITRM1, PKN1, PLAUR, PLEC, PLEKHG2, PLXNA1, PLXNB2, PNKP, POLD1, POLR1B, POLR1G, POLR2A, POLR2D, POLRMT, POPDC1, PPAN, PPP1R15A, PPP6R1,
PPRC1, PREX1, PRG2, PRKCSH, PRNP, PRPF3, PRRC2A, PTBP1, PTP4A3, PUS1, PUS7, PXDN, RARA, RAVER1, RBM14, RBM47, RCC2, RELB, RERE, REXO1, RHBDF2, RHOB, RPS6KA1, RRM2, RRP12,
RRS1, RUVBL2, SAFB2, SBF1, SBNO2, SCAF1, SCAP, SCARB1, SCRIB, SDF2L1, SEMA4D, SERPINB8, SF3A2, SH3GL1, SHKBP1, SIPA1L3, SLC19A1, SLC1A5, SLC20A1, SLC29A1, SLC3A2, SLC43A2, SLC7A1, SLC7A5, SMARCA4,
SMIM29, SNAPC4, SNRNP70, SORL1, SRCAP, SRF, SRM, SRRT, SSH2, STC2, TACC3, TCF3, TCIRG1, TCOF1, TFRC, TGFB1, THBS1, TLE3, TNC, TNFRSF12A, TNK2, TNRC18, TOMM40, TPM1, TPM2,
TRABD, TRAF3, TRIB1, TRIM28, TRIM8, TRMT1, TRRAP, TUBB6, TXNIP, TYK2, U2AF2, UBR4, UCK2, USP36, VARS1, VCAN, VIM, WIZ, ZC3H4, ZFP36, ZFP36L1, ZMIZ1, ZMYND8, ZYX

Gene list: DHX34
